Organism: Rattus norvegicus
Source: Rat Genome Database Pathway Ontology annotations
Evidence codes: ISO sequence orthology; TAS traceable author statement

Genes annotated directly (4):
- Hcrt (hypocretin neuropeptide precursor): TAS PMID:17299454
- Hcrtr1 (hypocretin receptor 1): TAS PMID:17299454
- Hcrtr2 (hypocretin receptor 2): TAS PMID:17299454
- Pcsk1 (proprotein convertase subtilisin/kexin type 1): ISO PMID:12809692

Further genes annotated to more specific terms (2):
Gnai1, Gnaq

Pathway: orexin/hypocretin signaling pathway
The orexin/hypocretin signaling appears to play a role in the stimulation of food intake. Alterations of the system are associated with the narcolepsy sleep disorder.
Identifier: PW:0000583
Parent terms: is a peptide and protein hormone signaling pathway
Child terms with annotated genes: orexin/hypocretin signaling pathway via orexin/hypocretin receptor 1 (3); orexin/hypocretin signaling pathway via orexin/hypocretin receptor 2 (4)
